Organism: Homo sapiens
Source: Enrichr library Rare Diseases AutoRIF ARCHS4 Predictions
Set type: genes associated with a disease
Resource: https://amp.pharm.mssm.edu/geneshot/

Genes (200):
ABCA7, AC013264.1, ACAP1, ADAR, ADCY7, ADGRE5, AKNA, ANAPC2, AP5B1, APBB1IP, ARAP1, ARHGAP25, ARHGAP27, ARHGAP30, ARHGAP4, ARHGAP45, ARHGAP9, ARHGEF1, ARHGEF18, ARHGEF2, ARRB2, ATP2A3, CARD11, CARMIL2, CCDC69,
CCDC88B, CCDC88C, CD37, CD53, CDC42SE1, CLASRP, CORO1A, CORO7, CRTC2, CSF2RB, CSK, CSNK1G2, CTB-133G6.1, CTD-2207O23.3, CYTH1, CYTH4, DCAF15, DEF6, DENND1C, DENND4B, DNM2, DOCK2, DOCK8, DOK3, EHBP1L1,
ELF4, EML3, ETS1, EVI2B, FAM53B, FBRS, FGD3, FMNL1, FNBP1, GAK, GMIP, GNAI2, GPSM3, GRK2, GRK6, HCLS1, HDAC7, HLA-A, HLA-B, HLA-E, IKZF1, IL10RA, IL16, IL17RA, IL4R,
INPP5D, IRF1, ITGAL, JAK3, KCNAB2, KDM2A, KHNYN, KLF13, LAPTM5, LCP1, LCP2, LENG8, LGALS9, LIMD2, LRCH4, LSP1, LYN, MAN2B1, MAP3K3, MAP4K1, MBNL1, MCL1, MLLT6, MOB3A, MSN,
MYO1G, MYO9B, NADK, NBEAL2, NCKAP1L, NFKB2, NLRC5, NOD2, NOP53, NRROS, NUP210, OGFR, P2RY8, PACS1, PARP10, PARVG, PBX2, PIK3AP1, PIK3CD, PIK3CG, PIK3R5, PLCB2, PLEKHA2, PPM1M, PPP1R18,
PPP1R9B, PPP6R1, PREX1, PRKCD, PRMT2IP, PSD4, PTK2B, PTPN6, PTPRC, RAC2, RAPGEF1, RASA3, RASAL3, RASGRP2, RASSF5, RCSD1, RELB, RELT, REXO1, RHOG, RIN3, RNF166, RNF213, RP11-488L18.4, RPS6KA1,
RUNX3, SASH3, SBNO2, SEPTIN9, SF1, SH3BP1, SHKBP1, SIPA1, SLC12A6, SMAP2, SPN, SRRM2, SSH2, STAT5A, STAT5B, STAT6, STK10, STK4, STXBP2, SUN2, SYK, SYNE3, TAGAP, TAP1, TBC1D10C,
TBC1D2B, TCIRG1, TEP1, TFEB, TGFB1, THEMIS2, TLN1, TMC6, TMC8, TNFRSF14, TNFRSF1B, TRANK1, TRAPPC10, TRIM25, TYK2, UBA7, UBALD2, UNC13D, VASP, WAS, WDR81, WIPF1, XPO6, ZAP70, ZNF592

Set: Acute lymphoblastic leukemia
